adenylylsulfatase activity
Macaca mulatta, Gene Ontology annotations

Catalysis of the reaction: 5'-adenylyl sulfate + H2O = AMP + 2 H+ + sulfate.

Identifier: GO:0047627
Synonyms: adenylylsulphatase activity
Parent terms: is a hydrolase activity, acting on acid anhydrides, in sulfonyl-containing anhydrides
Aspect: molecular function
Evidence codes: IEA electronic annotation

Genes annotated directly (1):
- FHIT (fragile histidine triad diadenosine triphosphatase): enables, IEA
